Transcription factor: ZNF672 (zinc finger protein 672)
Species: Homo sapiens
Database: ChEA3 tissue library, circulatory
Content: genes co-expressed with the factor in samples of this tissue

Co-expressed genes (300):
IRF2BP1, ESRRA, WDR24, FAAP100, FZR1, PPP6R2, INTS1, LRRC14, PPP1R37, POLRMT, PHRF1, ZNF282, TMEM250, NR2F6, ST3GAL3, TPRN, KIAA2013, GPS1, ZNHIT2, TRMT2A, UPF1, RNF123, ESS2, SGSM3, ZNF668,
ACTL10, PEX10, PPP1R26, HPS6, ZNF768, TRABD, ZBTB45, ATP13A2, INTS5, TMEM121, HSF1, PNPLA6, XAB2, DAPK3, NR1H2, B3GALT6, ABHD17A, PGAP6, USP20, BTBD2, ZNF775, FBXL19, PWWP2B, SLC33A2, SCRIB,
ATP13A1, DHX34, TBL3, ARMC5, RNF31, ANAPC2, MED16, ABCD1, BRF1, INPPL1, FASTK, RABEP2, FSCN1, GNA11, ARRDC1, TAB1, DGKZ, GORASP1, CTDP1, NEURL4, GIPC1, PTDSS2, KLHL25, TMEM115, DGKQ,
DGCR2, TOLLIP, TPGS1, PCNX3, GPSM1, SELENOO, ABHD16B, DEXI, CSNK1G2, MICALL1, PAOX, KIF1C, VAV2, RITA1, PPP1R9B, LLGL1, CCM2, SCYL1, MAP2K2, SNAP47, CPSF1, TYK2, TRMT1, CPTP, ANTKMT,
DNAJC5, CAPN10, COPE, ZBTB7B, EDC4, SENP3, FBXW5, TOR4A, MAP3K10, EXOC7, EVI5L, ZNF653, TMEM161A, ALG12, NME3, PPP4C, SKIC2, DNM2, MPG, ABCF3, ZNF205, ATG4B, PSKH1, RFNG, TMEM259,
MCRIP1, SLC4A2, ZNF646, ZBTB17, LRWD1, SH3BP5L, NPLOC4, UBTD1, ZNF524, MAP7D1, HACL2, EPN1, CBARP, STARD3, B4GALT7, BAHD1, MYO1C, ACTR1B, ST6GALNAC4, SHARPIN, UNC45A, TBC1D9B, KCTD17, CHMP6, ZNF837,
UBE2O, CERS1, AKAP8L, ZNF76, WDR18, SLX9, LZTR1, PLEKHM2, RAB40C, PRR7, FPGS, RAB11FIP3, CORO1B, ZNF710, CACTIN, CCDC85B, SLC25A11, EVA1B, PPP6R1, SMARCD2, ZNF687, LEMD2, BORCS6, NUBP2, ZNF446,
ZNF574, HGS, ZFTRAF1, NELFB, GAS2L1, PNKP, CCDC61, INF2, STRIP1, PLEKHG5, DAGLA, FLYWCH1, HGH1, NADK, UCKL1, E4F1, MBD3, CAPN15, CABIN1, ZFP41, GALK1, SLC66A2, TP53I13, CLCN7, MARK4,
AP2A1, MOGS, VPS9D1, TMEM129, HDAC10, SH3GL1, ZBTB22, ZDHHC8, ZNF696, PHETA1, SLC75A1, ZNF513, TOP3B, DUS1L, ARHGEF18, ZNF787, CHPF2, MGAT4B, ZBTB42, ZNF74, FCSK, FDXR, FBF1, ATG9A, USP19,
THAP4, FKBP8, PRKAR1B, FBXL14, STK11, LRFN4, TSC2, CCDC106, ATXN7L3, HTRA2, MPND, FBXW9, CDC34, NACC1, FXR2, MYO9B, RNPEPL1, SSBP4, NSMF, NDOR1, VPS26B, SPHK2, GTF2F1, OGFOD2, ZBTB48,
MAP1S, STUB1, CLTB, NLRX1, PTOV1, ABHD8, POLG, RGS19, TAF6L, YIF1B, SLC45A1, MED15, TWF2, SPINDOC, ACAP3, CDC37, SLC38A10, KLC2, JMJD7, MBD1, DPP7, RABGGTA, SPPL2B, TBC1D22A, CEP170B,
ENDOG, RNF40, TRAPPC9, MTCH1, EEF2, BRPF1, MEN1, CARM1, OVCA2, SCAF1, TRIM3, IL17RC, SCRN2, APBB1, BCAT2, KEAP1, VPS37D, MVB12A, PI4KB, CD151, ZNF771, PPAN, GJD3, SLC52A2, PARS2
